GO term: Ras protein signal transduction
Species: Candida albicans SC5314
Database: Gene Ontology annotations
Description: An intracellular signaling cassette in which a small monomeric GTPase of the Ras subfamily relays a signal.
Identifier: GO:0007265
Synonyms: Ras mediated signal transduction
Parent terms: is a small GTPase-mediated signal transduction
Aspect: biological process
Evidence codes: IBA biological aspect of ancestor; IEA electronic annotation; IGI genetic interaction; IMP mutant phenotype

Genes annotated directly (8):
- BUD5 (Ras family guanine nucleotide exchange factor): involved in, IBA
- CAALFM_C202520WA (uncharacterized protein): involved in, IBA
- CSC25 (Ras family guanine nucleotide exchange factor): acts upstream of or within, IGI with SGD:S000004301 PMID:8477693; IMP PMID:37526476 | involved in, IBA
- CYR1 (adenylate cyclase): acts upstream of or within, IMP PMID:21992526
- IRA2 (Ras GTPase activating protein): acts upstream of or within, IEA
- LTE1 (mitotic regulator): involved in, IBA
- RAS1 (Ras family GTPase): acts upstream of or within, IGI with SGD:S000005627, SGD:S000005042 PMID:10515923; IGI with SGD:S000005627, SGD:S000005042 PMID:11722734; IEA | involved in, IBA
- RAS2 (Ras2p): acts upstream of or within, IGI with SGD:S000005042, SGD:S000005627 PMID:19788542 | involved in, IBA
